macrochaeta
Drosophila melanogaster, Alliance of Genome Resources curated wild-type expression

A long, unicellular, setiform outgrowth that is strongly chitinized and may be in connection with a sensory nerve.

Identifier: FBbt:00005179
Parent terms: is a mechanosensory chaeta
Child terms with annotated genes: ocellar bristle (1); presutural bristle (1); notopleural bristle (1); dorsocentral bristle (2); postalar bristle (1); scutellar bristle (2); sternopleural bristle (1)

Genes expressed here (18):
- tsr (twinstar): (adult stage, immunohistochemistry) PMID:27454820
- Sox15 (Sox box protein 15): (pupal stage P6, RNA in situ) PMID:19232522; (pupal stage P5(ii), RNA in situ) PMID:19232522
- neur (neuralized): (pupal stage P7, in situ reporter) PMID:19917727
- Delta (delta): (larval stage, immunohistochemistry) PMID:8330521; (prepupal stage, immunohistochemistry) PMID:8330521
- msi (musashi): (pupal stage, in situ reporter) PMID:8043282
- sens (senseless): (larval stage, immunohistochemistry) PMID:18166084
- twf (twinfilin): (pupal stage P6, immunohistochemistry) PMID:11724820
- ct (cut): (pupal stage P6, immunohistochemistry) PMID:8330519
- sn (singed): (pupal stage, immunohistochemistry) PMID:8163553
- SelR (Selenoprotein R): (adult stage, immunohistochemistry) PMID:24212093
- dsx (doublesex): (adult stage, in situ reporter) PMID:24991959
- Su(H) (Suppressor of Hairless): (pupal stage P5(ii), RNA in situ) PMID:19232522; (pupal stage P6, RNA in situ) PMID:19232522
- Mical (Molecule interacting with CasL): (adult stage, immunohistochemistry) PMID:24212093; (adult stage, immunohistochemistry) PMID:27454820
- nompC (no mechanoreceptor potential C): (pharate adult stage, RNA in situ) PMID:10744543
- spn-F (spn-F): (pupal stage P7, immunohistochemistry) PMID:19917727
- cpb (capping protein beta): (adult stage, immunohistochemistry) PMID:8682865
- hook (hook): (pupal stage P7, immunohistochemistry) PMID:19917727
- jvl (javelin-like): (adult stage, immunohistochemistry) PMID:21989913

Further genes annotated to more specific terms (7):
sc cv-2 mirr Dscam1 ac Fmr1 kek1
